# Mesothelial cells

Organism: Mus musculus
Source: PanglaoDB
Organ: Epithelium
Germ layer: Mesoderm

Canonical markers (4):
- Lrrn4 (leucine rich repeat neuronal 4)
- Fras1 (Fraser extracellular matrix complex subunit 1)
- Rspo1 (R-spondin 1)
- Msln (mesothelin)

Other markers (54):
Ackr3, Adgrd1, Ano1, Ar, Bcl3, C1ra, C2, Calb2, Cdh1, Cdon, Cobll1, Crls1, Des, Dpp4, Dusp5, Efemp1, Fbxo33, Fgf1, Flnc, Fmo2, Fmod, Fzd1, Gbp2, Gsta3, Gstt1,
Has2, Il17re, Kcnab1, Krt5, Krt6a, Krt7, Lgals7, Lox, Me2, Medag, Mir22hg, Mmp23, Muc16, Npr1, Oasl2, Osr1, Pcsk6, Pkhd1l1, Ptgs2, Rarres2, Rasl11a, Rnd1, St3gal1, Sulf1, Me1,
Thbd, Trim30c, Twsg1, Wt1
